Organism: Homo sapiens
Source: ChEA3, Enrichr query co-occurrence library
Content: the 300 genes that most often appear with the factor in gene lists submitted for enrichment analysis

Co-occurring genes (297):
BCL11A, NCOA3, LEF1, RASGRP1, SATB1, PXDN, MRTFA, TRAF3, EGR1, CCND2, ETS1, EPHA4, BACH2, PLPPR3, AURKB, CACNA1A, NFIB, HHAT, FOXP1, LRIG1, ARL4C, CHD6, BHLHE40, PRKCB, RORA,
SMIM29, HOOK1, CAMK4, MAFB, MAF, CELSR1, AUTS2, NFIA, LCK, BCL2, DPYSL2, CELF2, VCAN, RIPOR2, ABLIM1, CXCR4, SERPINB8, GATA3, LPAR1, MEIS2, ID2, FOXO1, DDIT4, AFF3, NELL2,
FOS, DLEC1, DCLK1, TOX, ZFHX3, CADM1, MN1, PDPK1, HOOK2, SOX4, SORL1, TCF7L2, SOX11, FGFR2, IL7R, RUNX1, RUNX1T1, MEF2C, ITM2C, PIK3R1, TIAM1, PTP4A3, JUN, THBS1, DUSP6,
EGR3, ZBTB16, SPOCK2, NR4A2, SGK1, PPP1R16B, CXCL12, MYC, IGFBP5, BTG2, GSE1, ZFP36L2, ITK, TCF7, ZEB2, TNIK, ENC1, DUSP4, ZFP36L1, KLF4, KIT, PRKCH, ATXN1, ANK1, EFNB2,
ID4, TRPS1, PRKCQ, PRKCA, NFIX, MLF2, EOMES, IRS2, CDKN1A, CD3D, CASZ1, FYN, MYB, PMEPA1, TENM4, EGR2, PRDM1, BCL6, CYFIP2, NEDD4L, NRP1, KLF12, CD44, NAV2, GNG2,
SMAD7, ROBO2, CCND1, ZBTB20, NOTCH1, EBF1, ANK3, DUSP12, SATB2, PLXNA2, SOX9, TRIB2, DDR2, RUNX3, KIF26B, CD2, NR2F2, LGALS12, NR3C1, MKI67, CCR7, BASP1, CCDC88C, ROBO1, EFNA5,
CHEK2, TGFBR3, IGF1R, ABTB3, KLF6, MARCKS, PDE4D, AHNAK, JUNB, ID3, KCNMA1, TSHZ3, EPHA7, FYB1, ABCA1, GAS7, RAP1GAP, BTG1, RAP1GAP2, SLC38A1, ATP1B1, FGFR3, ACTN1, PBX1, RBFOX1,
SULF2, CACNA2D3, PLCB1, NCAM1, NTRK2, NFATC2, SMAD3, CAMK2B, FGFR1, CD247, ITPR1, KIF21B, EVL, PLXNC1, IQGAP2, FOSL2, IKZF1, MAP1B, VIM, CTDSP2, VAV3, TXNIP, BMP7, CHST15, NDRG1,
SHANK2, SYNE1, CADPS2, SBK1, COL5A1, PRNP, ARID5B, RRM2, CD8A, GATD3, CAMK2N1, THY1, SKAP1, NRN1, CHD7, CHST11, MPPED2, CRMP1, COTL1, ALCAM, PHACTR1, PTPRN2, TESC, DOCK10, OLFM1,
NR4A3, DACH1, CDK6, NCALD, NFATC1, MYT1L, DOCK9, SH3PXD2A, PCDHA@, CORO1A, SYNE2, PRDM16, JARID2, ATP2B4, TNS3, KCTD12, TINAGL1, SLIT1, SMARCA2, CD3E, MAP3K1, PLK2, ARHGEF3, KBTBD11, KLF5,
JAKMIP1, CHD3, CDH4, ITGA6, FST, PDE10A, BCAT1, INPP4B, NPPC, GJA1, CDH11, IRX3, NCOR2, RGS2, DPYSL3, NAV1, SLC7A11, ADM, ATP2B1, AXIN2, LGALSL, SLC2A3, GABRB3, CD3G, HIVEP2,
CACNA1E, MECOM, COL1A1, SETBP1, CNTNAP2, TGFBI, MTSS1, MYCN, NBEA, CAMTA1, RETREG1, PROX1, HECA, PCDH7, EFNA2, SOX5, SFRP1, EPAS1, ITM2A, SYT1, AKAP12, CDK5R1

Transcription factor: BCL11B (BCL11 transcription factor B)
